carotene catabolic process
Homo sapiens, Gene Ontology annotations

The chemical reactions and pathways resulting in the breakdown of carotenes, hydrocarbon carotenoids.

Identifier: GO:0016121
Synonyms: carotene breakdown; carotene catabolism; carotene degradation
Parent terms: is a carotene metabolic process; is a terpene catabolic process
Child terms with annotated genes: lycopene catabolic process (1)
Aspect: biological process
Evidence codes: IBA biological aspect of ancestor; IDA direct assay; IEA electronic annotation; IMP mutant phenotype

Genes annotated directly (2):
- BCO2 (beta-carotene oxygenase 2): involved in, IDA PMID:21302131; IBA; IEA
- BCO1 (beta-carotene oxygenase 1): involved in, IDA PMID:11401432; IMP PMID:17951468; IDA PMID:24668807; IBA; 1 more
